GO term: sperm annulus
Species: Sus scrofa
Database: Gene Ontology annotations
Description: The ring-like, filamentous structure located at the distal end of the midpiece of the sperm flagellum; the annulus is thought to form a diffusion barrier between the midpiece and the principal piece and serve as a stabilizing structure for tail rigidity.
Identifier: GO:0097227
Parent terms: is a cellular anatomical structure; part of sperm flagellum
Aspect: cellular component
Evidence codes: IBA biological aspect of ancestor; IEA electronic annotation

Genes annotated directly (5):
- ADGB (androglobin): is active in, IBA | located in, IEA
- DNAH7 (dynein axonemal heavy chain 7): located in, IEA
- SEPTIN4 (septin 4): is active in, IBA
- SEPTIN7 (septin 7): located in, IEA
- SLC26A8 (solute carrier family 26 member 8): located in, IEA
